Organism: Danio rerio
Source: Gene Ontology annotations
Aspect: molecular function
Evidence codes: IBA biological aspect of ancestor; IEA electronic annotation; ISS sequence or structural similarity

Genes annotated directly (1):
- qtman (queuosine-tRNA mannosyltransferase): enables, IEA; ISS; IBA

GO term: tRNA-queuosine(34) beta-mannosyltransferase activity
Catalysis of the reaction: GDP-alpha-D-mannose + queuosine34 in tRNA(Asp) = GDP + H+ + O-4''-alpha-D-mannosylqueuosine34 in tRNA(Asp).
Identifier: GO:0016438
Parent terms: is a mannosyltransferase activity; is a catalytic activity, acting on a tRNA
